Organism: Bos taurus
Source: Gene Ontology annotations
Aspect: biological process
Evidence codes: IEA electronic annotation; ISS sequence or structural similarity

Genes annotated directly (1):
- BAX (BCL2 associated X, apoptosis regulator): involved in, ISS

Genes annotated directly: involved in, IEA (5):
BAK1, ATP1A4, ATP1A3, ATP1A2, ATP1A1

GO term: establishment or maintenance of transmembrane electrochemical gradient
The directed movement of ions to establish or maintain an electrochemical gradient across a membrane by means of some agent such as a transporter or pore.
Identifier: GO:0010248
Parent terms: is a monoatomic ion transmembrane transport
